GO term: paranodal junction
Species: Gallus gallus
Database: Gene Ontology annotations
Description: A highly specialized cell-cell junction found in vertebrates, which forms between a neuron and a glial cell, and has structural similarity to Drosophila septate junctions. It flanks the node of Ranvier in myelinated nerve and electrically isolates the myelinated from unmyelinated nerve segments and physically separates the voltage-gated sodium channels at the node from the cluster of potassium channels underneath the myelin sheath.
Identifier: GO:0033010
Synonyms: axoglial septate junction; paranodal axoglial junction; paranodal septate junction
Parent terms: is a cell-cell junction
Aspect: cellular component
Evidence codes: IEA electronic annotation

Genes annotated directly (2):
- SPTAN1 (spectrin alpha, non-erythrocytic 1): is active in, IEA
- SPTBN2 (spectrin beta, non-erythrocytic 2): is active in, IEA

Genes annotated directly: located in, IEA (6):
- CNTNAP2 (contactin associated protein 2)
- CLDN19 (claudin 19)
- SIRT2 (sirtuin 2)
- CNTNAP1 (contactin associated protein 1)
- MARVELD2 (MARVEL domain containing 2)
- JAM3 (junctional adhesion molecule 3)
